placenta development (GO:0001890)
Rattus norvegicus, miEAA, GO Annotations indirect mature

microRNAs (8):
rno-miR-221-3p, rno-miR-222-3p, rno-miR-24-3p, rno-miR-27a-3p, rno-miR-27a-5p, rno-miR-27b-3p, rno-miR-34a-5p, rno-miR-350
